GO term: calcineurin-NFAT signaling cascade
Species: Sus scrofa
Database: Gene Ontology annotations
Description: Any intracellular signal transduction in which the signal is passed on within the cell by activation of a member of the NFAT protein family as a consequence of NFAT dephosphorylation by Ca(2+)-activated calcineurin. The cascade begins with calcium-dependent activation of the phosphatase calcineurin. Calcineurin dephosphorylates multiple phosphoserine residues on NFAT, resulting in the translocation of NFAT to the nucleus. The cascade ends with regulation of transcription by NFAT. The calcineurin-NFAT cascade lies downstream of many cell surface receptors, including G protein-coupled receptors (GPCRs) and receptor tyrosine kinases (RTKs) that signal to mobilize calcium ions (Ca2+).
Identifier: GO:0033173
Parent terms: is a calcineurin-mediated signaling
Aspect: biological process
Evidence codes: IBA biological aspect of ancestor; IEA electronic annotation

Genes annotated directly (5):
- AKAP5 (A-kinase anchoring protein 5): involved in, IEA
- NFAM1 (NFAT activating protein with ITAM motif 1): involved in, IBA; IEA
- NFATC1 (nuclear factor of activated T cells 1): involved in, IBA; IEA
- PPP3CA (protein phosphatase 3 catalytic subunit alpha): involved in, IBA; IEA
- PPP3CB (protein phosphatase 3 catalytic subunit beta): involved in, IEA

Genes annotated directly: involved in, IBA (4):
NFAT5, NFATC2, NFATC3, NFATC4
